# regulation of tRNA methylation

Organism: Macaca mulatta
Source: Gene Ontology annotations
Aspect: biological process
Evidence codes: IEA electronic annotation

Any process that modulates the frequency, rate or extent of the chemical reactions and pathways involving tRNA methylation.

Genes annotated directly (1):
- AKT1 (AKT serine/threonine kinase 1): involved in, IEA

Identifier: GO:0110002
Parent terms: is a regulation of tRNA processing
Regulates: regulates tRNA methylation
